Disease: Brody myopathy
Species: Homo sapiens
Database: Orphanet rare diseases and associated genes
Description: A rare genetic skeletal muscle disease characterized by childhood onset of exercise-induced progressive impairment of muscle relaxation, stiffness, cramps, and myalgia, predominantly in the arms, legs, and face (eyelids), and, biochemically, by a reduced sarcoplasmic reticulum Ca(2+)-ATPase activity. Symptoms improve after a few minutes of rest and may be exacerbated by cold. The term Brody syndrome refers to a clinically distinguishable subset of patients without ATP2A1 mutations, with adolescence or adult onset and selective muscular involvement, in which myalgia is more common.
Identifier: ORPHA:53347
Parent terms: is a Non-dystrophic myopathy; is a Qualitative or quantitative defects of protein SERCA1

Associated genes (1):
- ATP2A1 (ATPase sarcoplasmic/endoplasmic reticulum Ca2+ transporting 1): disease-causing germline mutation(s) (loss of function), PMID:10914677
